MP_ABNORMAL_COMPACT_BONE_THICKNESS
Mus musculus, MSigDB 2026.2.Mm, Mammalian Phenotype Ontology

reduced or increased width of the superficial layer of compact bone

Exact source: MP:0000134

Members (127):
Isg15, Iapp, Mchr1, Ascl5, Pth, Vcp, Gsk3b, Kl, Col2a1, Ccn3, Clcn7, Slc24a3, Col1a2, Esr1, Terc, Cxxc5, Phospho1, Lrrk1, Galc, Vdr, Dll3, Lmna, Il6, Clec2d, Csf1r,
Notch3, Thbs2, Scube2, Pcolce, Snx10, Ezh2, Ncor2, Pthlh, Tnfrsf11a, Nlrp3, Dnmt3a, Sh3bp2, Bgn, Runx2, Runx3, Samd4, Frzb, Ank, Ibsp, Rab33b, Stat1, Tent5a, Gulp1, Gsn, Klf10,
Gja1, Cnot3, Ager, Ifitm5, Adipoq, Bmncr, Fzd9, Msx2, Sost, Zfp467, Gulo, F2r, Notum, Ctns, Pls3, Hspg2, Slc39a13, Kitl, Tcirg1, Dmd, Creb3l1, Inpp5d, Eif2ak3, Hivep3, Wnt16,
Fgf23, Apoe, Clec11a, Wwox, Tle4, Il6st, Tmem119, Zmpste24, Ebf2, Phex, Fos, Nfix, Spon1, Smurf1, Arhgap1, Cldn18, Gna11, Gt(ROSA)26Sor, Irs1, Col1a1, Pgr, P3h4, Npffr2, Nos3, Thra,
Ccdc154, Pax8, Igf2, Flnb, Irak3, Fgfr3, Thrb, Csf1, Lrp4, Notch2, Ppib, Ighm, Slc30a5, Fam20c, Itgb3, Ano5, Mstn, Tshr, Fam210a, Suco, Src, Ifngr1, Fig4, Sfrp4, Akr1a1,
Mir188, Trpv5
